# POU4F1 (POU class 4 homeobox 1)

Organism: Homo sapiens
Source: ChEA3 tissue library, skin
Content: genes co-expressed with the factor in samples of this tissue

Co-expressed genes (300):
HEY1, BARHL2, LBX1, E2F6P4, RHOXF1P3, CDX2, ZNF768, MNX1, NKX2-5, RP6-24A23.6, HMX1, RADX, AMOT, CRYGD, HOXD13, ZNF703, HOXB9, SPDYC, IRS4, PRDM13, CSNK1E, PDX1, RPS2, SHISA8, GBX1,
GATA4, FOXRED2, RP11-345F18.1, ALKAL1, RPRM, NUP62CL, DHFR, SPINK2, UTS2R, ZNF503, IGLVIVOR22-1, RHOXF1P1, P2RX2, EXO1, FOXC1, CDC7, SLAIN1, NKX3-2, CDC25A, RPS4X, BCOR, USP1, PDIA2, NTMT2, PARP1,
ABCC8, TAS2R2, CYP4F32P, CDT1, LRFN1, CALCB, RPL39, RNF138, HMGN1, CSPG5, HAND1, SCML1, GPR27, GPC5, HOXA5, CBY2, ESX1, GSTM3P1, SMIM45, HES4, RIPPLY2, CLEC4F, RBBP7, EMX1, SOWAHA,
RBBP4, RAC3, CRHR1, SNAP91, EPHA7, FBXL21P, NKX2-3, MAZ, RASGEF1C, GDI1, ZCCHC12, RBM11, CIMAP1D, C1QL4, TOMM20, RNF40, H1-0, NKX2-2, MDK, PPP1R8, PDXP, C1orf35, EMD, ATP6V0E2, URAD,
ASB12, KCNJ4, ANKRD34B, RP13-346H10.2, ATF4, EEF1G, PVALB, CKB, NKX2-4, C19orf81, NUP133, BEX2, DTL, PAN2, RPRD1A, ISYNA1, MST1, SMC1A, PNMA8A, PYCR2, ARF1, COQ8A, YARS1, MYBL2, DOCK3,
PRR14, SDE2, RPL4, NUP210, CEBPG, SULT4A1, RPA2, HDAC1, FUZ, RFC5, ADAM11, PAGE4, BP-2171C21.4, H2BW1, RPL36A, AC254560.1, MIEF1, CALY, C2orf72, HIRIP3, AP000936.1, DIPK1B, LIN9, MYO3A, RP11-415I12.2,
KLHL14, NCAPG2, TNMD, DMRT3, FLT4, MMD2, PRMT6, TAF5L, FANCI, KHDRBS1, HOXD10, TSC22D3, PLS3, HPCAL4, FAM50A, VARS2, ADAMTS13, SERBP1, GSC, MZT1, LIG1, GLO1, NT5C1A, HBQ1, HIC2,
PNCK, PHF6, ECEL1, PMAIP1, MANEAL, ART5, PYGL, AK2, RPL29, SESN2, CCDC117, DCLRE1A, ATPAF1, MRPL37, HAPLN2, PODXL2, FAM199X, DONSON, TMEM132E, ABCA3, RPSA, PRSS30P, ZNF853, GLA, NKRF,
AGBL5, TIMCC, NEFM, FEN1, FANCD2, EEF2, LBR, DUSP9, RRP1B, GPC3, RP11-761N21.2, TRAV18, WDR6, DEAF1, RFC2, NKX6-1, PHGDH, GPRASP2, MDC1, SCML2, CDK16, BEX4, MPI, RP5-862P8.2, DIS3,
MAPK8IP2, B4GAT1, ZNF664, HTATSF1, NUP205, ELP1, HELT, SIX2, RPL3, SEPHS2, IFT27, RP11-364B14.3, NT5C3B, DHX30, VHL, PRPS1, ADRA2C, SMTNL2, HNRNPA1, RPL7L1, MST1P2, TLX3, NEMP1, DRD5P1, CHTOP,
CCDC181, GFI1, TMUB1, KHK, MGAT3, TBX20, RFC3, PI4KAP1, GRK6, TMEM106C, GALNT13, ADCK2, PAGR1, TMEM59L, RRM2P3, ZNF24, HMGB2, ST13, MCM7, NCAPD3, RP11-577H5.5, PRRT4, HPRT1, HOXB6, CBS,
FANCA, TMEM74B, DADB-110M10.7, XXBAC-BPG32J3.19, ASNS, DARS2, UBE2SP2, HOXC4, PRCC, RPL7A, TBC1D10B, ENHO, HLTF, ZNF711, RPL24, MCM2, SHD, HAUS6, HOXB8, COX8C, PHF10, EEF1A2, SNRNP70, REEP2, MTARC1
